GO term: ATP:phosphate antiporter activity
Species: Macaca mulatta
Database: Gene Ontology annotations
Description: Enables the transfer of ATP from one side of a membrane to the other according to the reaction: ATP(out) + phosphate(in) = ATP(in) + phosphate(out).
Identifier: GO:0140987
Synonyms: ATP:inorganic phosphate antiporter activity; inorganic phosphate:ATP antiporter activity
Parent terms: is a ATP transmembrane transporter activity; is a organophosphate:phosphate antiporter activity
Aspect: molecular function
Evidence codes: IBA biological aspect of ancestor; IEA electronic annotation

Genes annotated directly (5):
- LOC695041 (mitochondrial adenyl nucleotide antiporter SLC25A24-like): enables, IEA
- SLC25A23 (solute carrier family 25 member 23): enables, IEA; IBA
- SLC25A24 (solute carrier family 25 member 24): enables, IEA
- SLC25A25 (solute carrier family 25 member 25): enables, IEA; IBA
- SLC25A41 (solute carrier family 25 member 41): enables, IBA
